Organism: Homo sapiens
Source: Enrichr library Rummagene kinases
Set type: gene sets mined from supplementary tables of open-access papers
Resource: https://rummagene.com/

Genes (783):
AADAT, ABAT, ABCA4, ABCC3, ABCC4, ABCC8, ABLIM3, ABTB3, ACACA, ACADSB, ACKR2, ACOT4, ADAM19, ADAMTS15, ADAMTS19, ADAMTS3, ADCY1, ADGRB2, ADGRF1, ADGRG6, ADM, ADORA2B, ADRA2A, AFF3, AGPAT4,
AGR3, AGTR1, AHNAK2, AK4, AK4P3, AKR1B10, AKR1B15, AKR1E2, AKR7A2, AKR7A3, AKR7L, ALDH1A3, ALDOC, ALPK3, AMOTL1, AMZ1, ANKRD37, ANKS6, ANXA1, ANXA3, ANXA8, ANXA8L1, ANXA9, APBB2, AQP11,
AQP3, AQP5, AQP9, ARHGEF4, ARNT2, ARSI, ASB13, ASTN2, ATAD3A, ATAD3B, ATAD3C, ATP11A, ATP13A5, ATP6V1B1, ATRNL1, B3GALT5, B3GNT3, B3GNT7, B4GALT2, BAG1, BAIAP3, BANK1, BCAM, BCAN, BCL11B,
BCL2, BEX1, BEX2, BMPR1B, BNC1, BRINP3, BTG2, C4A, C4B, C4B_2, C5AR2, C8orf44-SGK3, CA12, CA2, CA9, CACNA1D, CACNB1, CADM2, CALML5, CAP1, CAP2, CAPN8, CAV2, CBLN2, CCDC148,
CCDC158, CCDC169, CCDC170, CCDC34, CCDC74A, CCDC74B, CCDC9B, CCL22, CCL28, CCND1, CCNJL, CD28, CD300E, CD36, CD3E, CD52, CD82, CDC20, CDC25C, CDH3, CDK12, CDK6, CDON, CDR2L, CEACAM1,
CEACAM5, CEACAM6, CEACAM7, CELSR1, CES1, CES1P1, CFAP43, CFAP46, CFAP91, CGN, CHDH, CHODL, CHPT1, CHRD, CHRM3, CIB2, CISD3, CLCA2, CLDN1, CLEC3A, CLRN1, CLSTN2, CMBL, COL13A1, COL17A1,
COL2A1, COX6C, CPA4, CPB1, CPLX1, CRISP3, CRPPA, CRYBG2, CSMD3, CSRP2, CSTA, CSTB, CTNND2, CTSL, CTSV, CTTNBP2, CWC25, CX3CL1, CXCL1, CXCL17, CXCL2, CXCL3, CXXC4, CXXC5, CYB5R2,
CYP21A1P, CYP21A2, CYP26B1, CYP8B1, CYTIP, DACH1, DCAF10, DCDC2, DCPH1, DCX, DDIT4, DEGS2, DHRS2, DKK1, DLGAP1, DNAAF1, DNAH11, DNAI7, DNAJC12, DNAJC18, DNALI1, DOC2A, DOK7, DPEP2, DPH2,
DSC2, DSG3, DTNA, DTX1, DTX4, DUSP2, DUSP6, DUSP7, EBF4, EDN1, EDN2, EFCAB12, EFCC1, EFNB2, EGFR, EGLN3, EGR3, ELAVL2, ELF5, ELOVL1, ELOVL2, ELOVL5, ELP2, ENPP5, EPHA2,
EPHA4, EPHB6, EPOP, ERBB2, ERBB4, ERICH3, ERMN, ESCO2, ESR1, EVA1A, EVA1B, EVL, F2RL1, F3, FABP5, FABP5P3, FAM110B, FAM135B, FAM171A1, FAM216B, FAM234B, FAM3B, FAM47E, FAM47E-STBD1, FAT1,
FAT2, FBLIM1, FBXL20, FERMT1, FGB, FGD3, FGFR2, FGG, FMO3, FN1, FOXC1, FREM2, FSCN1, FSIP1, FUT2, FUT2BP, FXYD5, GABBR2, GABRE, GABRP, GABRQ, GALNT12, GALNT16, GATA3, GFRA1,
GINS2, GJB2, GLIPR1L2, GLUL, GNA15, GNAI1, GOLGA7B, GP2, GPR137C, GPR143, GPR153, GPRIN1, GRAMD2A, GRB7, GREB1, GREB1L, GREP1, GRPR, GSDMC, HAPLN3, HAS3, HDAC11, HEPHL1, HES2, HILPDA,
HMGA2, HMGB2, HMGCLL1, HNF4G, HORMAD1, HOXC4, HPN, HR, HS3ST1, HSD17B2, HSPA2, HSPB8, IFFO2, IGDCC3, IGF2BP1, IGF2BP2, IGFBP5, IGFBPL1, IGFL2, IGFL3, IGFL4, IGSF1, IKZF3, IL20, IL2RG,
IL6ST, IL7R, INHBB, INPP4B, INPP5J, INSM1, IQCJ, IQUB, IRS1, IRX3, IRX5, ISOC1, ITGA3, ITGB4, ITGB6, ITIH6, JPH2, KCNC2, KCNC4, KCNE4, KCNH1, KCNJ11, KCNK15, KCNN4, KCNQ4,
KDM4B, KIF12, KIF26A, KIFC3, KLF5, KLHDC9, KLK10, KLK5, KLK6, KLK7, KLRG2, KMO, KRT14, KRT15, KRT16, KRT17, KRT5, KRT6A, KRT6B, KRT6C, KRT7, KRT81, KRT86, KSR2, KYNU,
L1CAM, LAD1, LAMA3, LAMB3, LAMC2, LANCL3, LASP1, LCN12, LCN2, LDLRAD3, LIN7A, LIPG, LMNTD2, LMX1B, LONRF2, LONRF3, LRAT, LRIG1, LRP2, LRP8, LRRC49, LTO1, LUZP2, LY6D, LY6K,
LY9, LYNX1, LYNX1-SLURP2, LYPD3, LYPD6, MAB21L4, MACIR, MACROH2A2, MALL, MALRD1, MAPK11, MAPT, MBOAT1, MDGA2, MED1, MED12L, MED24, MET, MFSD2A, MICALL1, MID1, MIEN1, MINDY1, MKX, MLLT6,
MMP10, MNX1, MPEG1, MPP2, MPP7, MPPED2, MPZL2, MRPL45, MRPS30, MS4A4A, MS4A4E, MSANTD1, MTHFD1L, MUC16, MUC19, MYB, MYBL1, MYCL, MYCLP1, MYO18A, MZT2A, MZT2B, NANOS1, NAT1, NAT2,
NCCRP1, NDRG1, NEBL, NECTIN1, NEDD4L, NEK10, NEURL1, NEUROD2, NEXMIF, NFAM1, NFATC4, NKAIN1, NMNAT3, NOS1AP, NOVA1, NPFFR1, NPNT, NPY1R, NR2E3, NRCAM, NRIP3, NUDT12, NUDT8, NXNL2, OLFM4,
OMD, OPN3, ORMDL3, P2RY6, PADI2, PARD6B, PAX6, PAX7, PBX1, PCDH19, PCGF2, PCSK6, PDE3B, PDE6B, PDE9A, PDZK1, PDZK1IP1, PDZK1P1, PER3, PERP, PEX5L, PFKP, PGAP3, PGGHG, PGM1,
PGR, PHACTR3, PHF21B, PHLDA2, PHYHD1, PIEZO2, PIP4K2B, PITPNM3, PKIB, PKP1, PLAC8, PLCL1, PLEKHB1, PLEKHD1, PLIN2, PLIN5, PLXNB3, PMAIP1, PNMT, PPFIA1, PPM1J, PPP1R14C, PPP1R1B, PPP1R3C, PPP4R4,
PREX1, PRKAR2B, PRKCB, PROB1, PROM1, PRR36, PRRT2, PRRT3, PSCA, PSG1, PSG3, PSG4, PSG6, PSG7, PSG8, PSG9, PSMB3, PSMD3, PTCHD1, PTGER3, PTHLH, PTPRF, PTPRT, PTPRZ1, PXDC1,
PYGB, QDPR, QPRT, RAB3B, RAC2, RANBP2, RARRES1, RASAL1, RASD2, RASEF, RASGRP2, RBBP8, RBM24, RDH10, REPS2, RERG, RETREG1, RGS11, RGS22, RHOV, RIBC1, RIMS3, RIMS4, RIPK4, RIPOR2,
RIPPLY3, RMND1, RND2, RNF145, RORB, RP1, RPL19, RPL23, RPL23A, RSPH1, RTN4RL1, S100A10, S100A6, S100A7, S100A7A, S100A7P3, S100A8, S100A9, SACK1A, SALL2, SCEL, SCNN1G, SCUBE1, SCUBE2, SDC1,
SEC14L2, SELL, SEMA3B, SEMA3C, SEMA6A, SERHL, SERHL2, SERPINA1, SERPINA10, SERPINA3, SERPINA5, SERPINA6, SERPINA9, SEZ6L, SFN, SFXN2, SGCE, SGK3, SH3RF2, SH3TC2, SIAH2, SLA2, SLC11A1, SLC12A1, SLC14A1,
SLC15A1, SLC16A10, SLC16A3, SLC16A6, SLC19A2, SLC19A3, SLC1A2, SLC22A3, SLC22A5, SLC25A48, SLC26A1, SLC27A2, SLC28A3, SLC2A1, SLC2A5, SLC2A9, SLC34A2, SLC35F2, SLC39A6, SLC47A1, SLC47A2, SLC4A11, SLC5A1, SLC6A11, SLC6A14,
SLC6A16, SLC6A17, SLC6A4, SLC6A9, SLC7A2, SLC7A8, SLC9C1, SLCO5A1, SLFNL1, SLITRK6, SLPI, SMOC2, SNPH, SOCS7, SORCS1, SOSTDC1, SOX11, SOX2, SPATA24, SPATA46, SPATA6L, SPIB, SPNS2, SPOCK2, SRARP,
SRCIN1, SSTR2, ST18, ST8SIA6, STAC2, STARD10, STARD3, STC2, STEAP3, STK32B, STMND1, STRA6, SUSD2, SUSD3, SUSD4, SYBU, SYCP2, SYCP3, SYT1, SYT16, SYTL2, SYTL4, SYTL5, TBC1D9, TBX3,
TCAP, TCEAL1, TCEAL3, TCEAL5, TESMIN, TFF1, TFF3, TGFA, TGFBI, THSD4, TINAGL1, TLCD1, TMEM178B, TMEM26, TMEM40, TMEM45A, TMEM86A, TMPRSS3, TMPRSS4, TMPRSS6, TNFAIP1, TNFRSF21, TNIP3, TNS4, TP63,
TPBG, TPRG1, TREM1, TRIM2, TRIM29, TRIM58, TRPS1, TRPV6, TSPAN2, TSPAN32, TTC39A, TTYH3, TUBA3C, TUBA3D, TUBA4A, TUBB3, TXNDC16, UBASH3B, UGCG, UGT2B10, UGT2B11, UGT2B15, UGT2B17, UGT2B28, UGT2B4,
UGT2B7, ULBP1, ULBP2, ULBP3, UNC13D, UNC5C, VEGFC, VGLL1, VSNL1, VSTM2L, VWA1, VXN, WASF3, WDR72, WDR91, WFIKKN1, WNK4, WNT3, WWP1, XBP1, XDH, XKRX, ZBTB18, ZMYND10, ZNF107,
ZNF208, ZNF366, ZNF503, ZNF516, ZNF729, ZNF880, ZNF91, ZNF99

Set: PMC10338679-41419 2023 5908 MOESM11 ESM.xlsx-DEGs HR Vs HER2-Unnamed 1 ERBB2
Study: PMC10338679
